# adult thoracic mechanosensory chaeta

Organism: Drosophila melanogaster
Source: FlyBase phenotype annotations (phenotypic class, or the anatomical structure affected)

Mechanosensory chaeta found on the surface of the adult thorax (excluding legs, wings and halteres) (Tsubouchi et al., 2017).

Genes whose perturbation gives this phenotype (4):
- dsh (dishevelled): dsh<PDZfs> PMID:35542970; dsh<ΔPDZ> PMID:35542970; dsh<1> PMID:35542970
- fz (frizzled): fz<B4> PMID:35542970
- Non3 (Novel nucleolar protein 3): Non3<197>; Non3<310>; Non3<259>
- Ykt6 (YKT6 v-SNARE): Ykt6<C> (increased number, somatic clone) PMID:34856414

Further genes annotated to more specific terms (201):
ac, al, amos, Antp, ap, Appl, Arp3, Arpc1, Art3, AsnRS, aux, ber, betaTub60D, bk, boca, brc, Brd, brm, bsc, btv, Burs, Bx, C62, CG32137, Chi,
chic, chif, chn, ci, Cma, corto, crc, crooked-setae, ct, CtBP, cu, Cyt-c-d, dally, Dark, Debcl, defl, Delta, dft, dhm, Dif, Dph5, dpp, Dronc, Dscam1, E(f),
E(spl)m8-HLH, E(spl)mbeta-HLH, ed, eEF1gamma, emc, Erect, Fas2, fc, feo, flw, fout, frc, fu, gbb, gig, grdf, gro, grunt, H, Hcf, hfp, hh, hid, Hrb27C, Hsp83,
hth, IKKepsilon, Ipk2, Iswi, jv, Khc, klu, lawc, lfl, Lim1, lncRNA:SMRG, lqfR, M(2)58F, M(3)96CF, M(3)99E, mam, Mat89Ba, MED1, MED19, mir-9a, mir-bft, mirr, msc, muc, N,
Nab2, NAT1, neb, neur, noc, Nop56, Np, O-fut1, Oce, Orc4, osa, ovo, pad, Pc, ph-d, pic, pit, pnr, ppan, Ppcs, pph, Pri, Psn, ptc, put,
pyd, qm, ra, Rab6, Rala, Ras64B, Rbf, Rel, rk, RpL12, RpL14, RpL32, RpLP0-like, RpS13, RpS20, RpS23, RpS24, RpS3, rss, S, Sam-S, sbr, sc, sca, scal,
Scn, Scr, sd, shf, Sirt1, skd, sloth1, sloth2, sm, Smr, sna, Spc25, SpdS, ss, Ssdp, stan, stg, Su(ss), Su(var)3-7, sv, sxc, Sy, tant, TBPH, telegraph,
TER94, Tom, tou, Trf2, tsh, tup, Two-b, tyw, U, Uba1, Ubx, uex, unk, ups, upt, usdy, ush, vg, vri, wcd, wdn, wds, wg, wl, Ype,
Zw10

Identifier: FBbt:00048282
Parent terms: is a adult thoracic sensillum; is a mechanosensory chaeta; part of adult external thorax
Child terms with annotated genes: humeral bristle (23); presutural bristle (10); notopleural bristle (12); supraalar bristle (10); dorsocentral bristle (54); postalar bristle (24); scutellar bristle (146); sternopleural bristle (24); acrostichal bristle (4)
